Organism: Homo sapiens
Source: Human Protein Atlas

Genes (44):
- APIP (APAF1 interacting protein)
- XDH (xanthine dehydrogenase)
- CES4A (carboxylesterase 4A)
- MIIP (migration and invasion inhibitory protein)
- CIDEA (cell death inducing DFFA like effector a)
- IRX2 (iroquois homeobox 2)
- SPTSSA (serine palmitoyltransferase small subunit A)
- IRX5 (iroquois homeobox 5)
- PATZ1 (POZ/BTB and AT hook containing zinc finger 1)
- FOLR1 (folate receptor alpha)
- FASN (fatty acid synthase)
- FHIP2B (FHF complex subunit HOOK interacting protein 2B)
- PTHLH (parathyroid hormone like hormone)
- XAB2 (XPA binding protein 2)
- CYP27B1 (cytochrome P450 family 27 subfamily B member 1)
- MAGIX (MAGI family member, X-linked)
- FAM240A (family with sequence similarity 240 member A)
- OR5BS1 (olfactory receptor family 5 subfamily BS member 1)
- CSN2 (casein beta)
- GPAT2 (glycerol-3-phosphate acyltransferase 2, mitochondrial)
- UGP2 (UDP-glucose pyrophosphorylase 2)
- MOGAT1 (monoacylglycerol O-acyltransferase 1)
- CDC7 (cell division cycle 7)
- NPFFR2 (neuropeptide FF receptor 2)
- NKX3-2 (NK3 homeobox 2)
- SLC35A2 (solute carrier family 35 member A2)
- S100A1 (S100 calcium binding protein A1)
- SHISA8 (shisa family member 8)
- SLC37A1 (solute carrier family 37 member 1)
- LALBA (lactalbumin alpha)
- ELF5 (E74 like ETS transcription factor 5)
- BTN1A1 (butyrophilin subfamily 1 member A1)
- AKT1 (AKT serine/threonine kinase 1)
- PLA2G3 (phospholipase A2 group III)
- IRX1 (iroquois homeobox 1)
- DAP (death associated protein)
- TNFRSF11B (TNF receptor superfamily member 11b)
- CHRDL2 (chordin like 2)
- MTHFD2L (methylenetetrahydrofolate dehydrogenase (NADP+ dependent) 2 like)
- OLAH (oleoyl-ACP hydrolase)
- CSN1S1 (casein alpha s1)
- FABP3 (fatty acid binding protein 3)
- CSN3 (casein kappa)
- SLC50A1 (solute carrier family 50 member 1)

Gene class: Single cell expression cluster 4: Breast lactating luminal cells - Lactation
